Gene set: 500 genes up-regulated by SARS-CoV-2 in Calu-3 cells from GSE148729
Species: Homo sapiens
Database: Enrichr library COVID-19 Related Gene Sets 2021
Study: GSE148729
Set type: gene sets from coronavirus studies: infection signatures, host interactors and screen hits
Resource: https://maayanlab.cloud/covid19/

Genes (425):
HLA-E, FNDC3A, TRIM14, CH25H, PODXL, ERAP1, NMI, TYMP, PARP9, MAP3K8, SCN3A, HDAC9, IFIT2, SAT1, DAPP1, CSF1, BLTP3A, DNAH17, RTL9, DUOX1, CTSS, FST, BAZ2B, GABBR1, JUND,
IL7R, DUSP1, PSMB9, KCNV1, KDM6B, HSH2D, IFNL2, AFAP1, TNFRSF10B, RANBP3L, WARS1, OAS1, PCLO, RAET1L, RIPK2, UBD, ADM, PARP14, FOSB, DICER1, MB21D2, TDRD7, SEMA3D, PLAUR, SLC15A3,
IFT56, COL11A2, JAKMIP3, DNAJB4, GSDMB, ZEB2, NT5C3A, NFKBIZ, MX2, MDGA1, OAS2, IFIT1, KDM6A, SOCS1, NOD1, SLC1A3, CXCL10, IFNL4, IRF1, EGR1, SHFL, CFAP57, NUAK2, B4GALT5, GBP1,
CMPK2, SERPINB2, CLTRN, FZD4, UBE2L6, TEP1, USP18, MYD88, ACTN2, CFH, PLAAT4, CXCL11, HLA-C, PLCG2, IFI27, NEDD9, IFI16, CD40, ACHE, MAFA, CNP, ABL2, NFKBIA, GCH1, PMAIP1,
HERPUD1, TNFSF13B, NAV2, SYNE1, ZNFX1, CD74, TRIM69, TXNIP, SRPK2, PHACTR4, TAP1, BTN3A3, GMPR, SNAI1, CEBPB, ZBTB20, IFITM3, IFI35, EPHA4, CYP2J2, HIVEP2, SAMD9L, HERC5, GRIP2, ISG15,
ANGPT2, TRIM26, MED12L, SLC71A1, PTX3, KSR1, KMT2C, IRF9, TENT5A, TAPBPL, HELZ2, DDX60L, REL, ATF3, KLF6, CD68, MT2A, NR4A1, SLFN5, ST3GAL2, CSKMT, TNFSF10, NUB1, IL15RA, BBC3,
GPCPD1, XRN1, ADAR, COL16A1, BTN3A2, EPC1, DCP1A, FAS, CXCL8, OAS3, PTGER4, ARC, SOD2, CRYZL2P-SEC16B, JUN, SMURF1, TAP2, ETS2, CITED2, APOL6, BTN3A1, IL6, IFIH1, LY6E, STAT1,
TMEM140, C4A, SPRY2, HSPB8, MXD1, ISG20, TNFAIP3, HRH1, HERC6, PDZD2, BLZF1, AMBRA1, TNF, MX1, HES4, TRIM31, CD83, LAP3, ZFP36, PLXNA2, NEDD4, RUFY4, IER5, PSMB8, TLR3,
IGFBP4, SYDE1, ZC3HAV1, PLK3, PNPT1, ARHGEF38, AREG, JAK2, ITGAM, NEURL3, IFITM2, RSAD2, APOL3, CASP1, TMEM62, OGFR, ZNF697, FOXO1, STK10, FSCN1, UBA7, SLIT2, HLA-F, SEMA3A, PPP4R4,
IL12A, CYP1A1, CHSY3, CCL5, ACKR4, MMD2, ZC3H12C, PATL1, PIK3R3, BTN2A2, GBP4, EXT1, RCAN1, PATL2, BIRC3, DND1, GCNT4, PPP1R15A, CXCL9, KIAA0040, DUSP5, UBN2, TRIM56, EPSTI1, THEMIS2,
SLC12A7, PARP12, NFE2L3, ARL14, NCOA7, ETV7, NFKB2, LGMN, CREB5, SP100, MOB3C, IDO1, FOS, PELI1, RASGRP3, ZBP1, FAP, CCL20, APOL1, TRIM38, IFITM1, TRIM5, HLA-B, SP140L, B2M,
MYCBP2, BMP2, SEMA7A, GBP3, WIF1, ANKRD33B, HLA-DOB, IFNL1, RIGI, HBEGF, ENDOD1, CHAC1, MLKL, APOBEC3G, H2BC26, RTP4, SPAG9, TRIM21, GLCCI1, KLF4, PLEKHA4, NFKBIE, IL10RA, TNFSF15, CHD2,
OPTN, TET2, RASGEF1B, SEC16B, BCL2L14, SAMD9, CFAP54, SYNPO2, PPM1K, IRF7, PML, TIPARP, IFNL3, LAMP3, IGF2, RPS6KC1, TNFAIP2, HLA-A, GRB10, SERPINB9, KYNU, ZNF441, CD274, CSRNP1, NR3C1,
ZNF385C, DDX60, CFB, PIK3AP1, GCA, FUT4, CEACAM1, SP110, WFDC5, BACH2, SNIP1, RNF19B, RNF213, XAF1, C1R, PTGS2, FRS2, ZNF442, H1-0, ZBED5, H2BC14, IFIT3, GDF15, CPEB3, NKX3-1,
LIFR, DUSP16, IL32, HLA-DRA, ZNF200, DHX58, RAB24, BST2, TRPC4, GBP5, ZNF503, IKZF3, IL1A, IRAK2, APOL4, RSRC2, IFI44L, ADRB2, LGALS9, RELB, TNFRSF9, LRP2, IFI44, RND1, CX3CL1,
IL4I1, STING1, TRANK1, ERAP2, CYLD, H2AC25, HIP1R, G0S2, ASNS, SECTM1, TRIM22, TRAFD1, MOV10, PER1, SERPINB10, GADD45B, APOL2, OTUD1, IFNB1, ARRDC3, N4BP1, OASL, EGR2, RIPOR2, ETV3,
PSMB10, SIPA1L2, CCNL1, MAFF, TTC28, IFIT5, P3R3URF-PIK3R3, IFI6, CD55, BATF2, SOCS3, STAT2, ICAM1, CIITA, INHBA, CXCL2, TRAF1, NLRC5, SAMHD1, NOCT, PDGFRL, PRKD2, DTX3L, UNC93B1, PARP10
